Organism: Mus musculus
Source: DIANA-TarBase v9

Targets supported by HITS-CLIP (1):
Hsd17b12

Targets supported by qCLASH (10):
Trp53bp1, Ints6, Mki67, Bltp2, Akap9, Gga3, Strn, Zbtb34, Dbr1, Nucleolin

microRNA: mmu-miR-19a-5p
